amine transmembrane transporter activity
Candida albicans SC5314, Gene Ontology annotations

Enables the transfer of amines, including polyamines, from one side of a membrane to the other. Amines are organic compounds that are weakly basic in character and contain an amino (-NH2) or substituted amino group.

Identifier: GO:0005275
Synonyms: amine/polyamine transmembrane transporter activity; amino acid-polyamine transmembrane transporter activity
Parent terms: is a transmembrane transporter activity
Aspect: molecular function
Evidence codes: IBA biological aspect of ancestor

Genes annotated directly (1):
- CAALFM_CR04620CA (uncharacterized protein): enables, IBA
